Organism: Homo sapiens
Source: TFLink, small- and large-scale evidence

Targets (914):
GFER, CSRP2, CRLF3, ANKRD16, FGFR4, GLRX2, ATP5F1D, BNIP2, MICOS13, ATP11A, FMNL2, SOX12, PARP6, PDP1, IRF1, SMTN, OPRL1, ZC3H14, RHBDF2, PRMT2IP, NFATC3, HNRNPU, ZNF527, STAG1, CNOT11,
AURKAIP1, SPOUT1, WDR62, GMFG, CCAR2, GLT8D1, PANK2, SOAT1, POLN, SNAPC4, CTBP2, ZNF775, U2SURP, HNRNPUL1, MRTFA, HBEGF, RAB5IF, CRACR2B, CCDC138, SPCS1, EPS8L2, KPNB1, PCYOX1, TMEM147, SAXO2,
UBE3C, PRKCB, SSH2, EZR, PFN1, PGM2, TFAP2A, USP39, ZHX1-C8orf76, HACD1, ZNF425, AARSD1, PACS1, ACTN4, VAPB, PTPN18, PAXIP1, DEPDC4, RNASEH2C, YRDC, MON1A, TBCD, MIF, NMU, SYCE2,
RANBP1, SAV1, MAPKAPK3, MBD2, NEK9, MTFMT, KCNK5, PSMG1, ZZZ3, COL6A1, ATP6V1A, MGAT4B, E4F1, CAMK2G, CHID1, CEP63, TANGO2, LSM5, MRPL38, RETREG3, EIF2AK4, SURF2, P4HA2, TMEM177, BRSK2,
DNAJC10, ARHGEF1, DPH7, PDIA3, ERICH1, DENND3, RAB40C, GAREM2, ANAPC11, APOO, MBD6, USP48, FBXW2, MICAL1, ZNF778, NEDD1, IMPDH1, PPP2R2D, SMIM29, SRRM2, ADRM1, SUCO, BCAP31, ZNF782, ZNF653,
FAM174C, CHSY1, CERS2, TMEM70, ABCD1, ACAT1, RAP2B, C1orf216, WFS1, MCM10, TCF25, TMEM123, WDTC1, AGPAT3, FH, ACADS, CPSF1, RAD17, ALAD, SCNN1G, PITRM1, CCNG2, KIF1C, ZNF638, LTBP2,
PTGES3L, SCAP, HEYL, ARFGAP1, HABP4, SMYD4, ZNF786, USP9X, MYDGF, GLUD1, LRP12, GALNT18, SUV39H2, MATCAP2, FADS3, AFTPH, ZNF212, HIBADH, NUDT1, C9orf78, ADAMTSL5, ZER1, RNASET2, SLC12A9, P4HB,
PANX1, ANKRD12, TCIRG1, FAM167A, HMG20B, CDK2AP2, TBC1D5, LIMS1, ATIC, PROKR1, HSP90AA1, TXNDC11, ZNF75D, NME4, TACC3, EFCAB13, ABHD14B, LSM6, TEF, ADD1, MBD3L1, PPARD, UCK1, FADS1, VAPA,
IBA57, POMT2, POU3F1, ASL, GORASP2, FYTTD1, RBM20, AK4, AGPS, ANAPC13, MBTPS1, FOXD3, RIC8A, DGCR8, BEND3, ARMH3, CABIN1, SHMT1, ITGB4, OTULIN, TMEM129, ZNF594, ZNF326, EMD, GATAD2A,
LSM7, ANXA11, STRIP2, ELOA, RNF38, NBEAL2, STK11, PGS1, PKM, ARHGAP22, RHBDD1, SFR1, QSOX1, CRELD2, AVL9, SEMA7A, MORN1, SPATA2L, ZNF837, REEP4, TRIM45, CEP57L1, NELFA, C7orf25, CLIC4,
ZNF174, NGFR, PAQR9, CSTB, MTMR3, IKBKG, HIRA, PIN1, PPP4R3A, GGA2, ACOT7, ABHD14A, TMED5, BMP8A, GMPPB, LAP3, TMEM106B, HPGD, NR4A3, NCBP3, USP32, DECR2, DNMT1, CATSPERD, ATG4D,
ACTR1B, HEXD, MCRIP2, HTATIP2, WDR45B, TDP1, PCGF6, PLCD1, MRPS2, PYCARD, CHPF2, MPHOSPH6, PSD, SF3B2, TMEM135, NOD1, USP38, TUSC2, TTC21A, SNRPA1, CLN6, NHSL3, FPGS, ARHGEF12, SLC25A43,
IL18R1, AP3D1, BSCL2, LZTS2, GSTZ1, SLC7A6, MAP3K7, NAA40, OPTN, CTSH, TOR2A, TMCO1, GCN1, SOX8, NSFL1C, IDI1, GLI4, PGAP2, MRM2, TADA2B, PCBP2, MARK3, WRNIP1, LRWD1, IDH3A,
GLRX3, KIAA0319, PARK7, SMAP1, ACSL3, MBOAT1, PHF1, SLC29A1, SORBS1, FGFRL1, IER5L, HSD11B1L, JPT2, FERMT2, OGFOD3, SCMH1, ACBD7, SLC25A1, IMPA2, NF2, ALDH1A2, CRKL, TDH, C2orf68, RRAS2,
APMAP, MTG1, FANCE, IRF7, CDCA7, OAT, MSL3, KAZALD1, PURA, DPYSL2, POLD2, ALYREF, NDUFV2, JMJD8, TLCD4-RWDD3, GAPVD1, CHMP3, POLD3, PSMD11, NNT, FN3K, FAM47E, STX16, MAFG, MAN2B1,
KRI1, SLC35F2, KIFC2, PPP1R14A, STMN3, PKMYT1, SCARB2, CHTF18, PEDS1-UBE2V1, SAMD4B, STMP1, TMEM39B, EFR3A, ZNF398, TTC19, TMEM18, ZSWIM7, USP14, ZMYM5, SURF1, RAB40B, YWHAZ, GIGYF2, ARID2, CD55,
TIRAP, MYO5A, TRMT2A, SDF4, PIEZO1, DAG1, HTT, SECISBP2, RGS9, E2F1, FAABTP, LRRC45, ATOX1, PJVK, ACTR3C, TRIM7, CCDC57, POGLUT1, PYGO2, RGS12, GABRQ, PLCB2, CAPN12, PRKDC, DCXR,
SLC38A10, FAM241B, LYL1, CAPN1, FIBCD1, TUBB4A, LTO1, CNNM3, BHLHE40, PROCA1, CRACR2A, NAT9, CTTN, HDDC3, SPIRE1, RPL36, TPCN2, NECTIN1, CPQ, SGSM3, GALK1, TMEM39A, CDC42EP2, GFOD1, CDS1,
ASB1, CLN8, PCMTD1, PLEKHF1, RASGEF1B, DENND6B, MOCOS, DDX6, REST, DACT3, TIMM29, TMEM9B, RCCD1, SLC2A8, MTRES1, EHD4, TRIM14, ARHGAP26, SMYD5, CDON, CEP76, PGBD3, F2R, MBNL1, METTL26,
ZBTB21, ANO10, MVD, ZNF18, INCA1, DDX55, CD72, ERF, LCORL, BCL2L1, CFL1, PUM1, TUBGCP5, NEK7, CCDC12, PPARA, NPC1, TOR1B, ZNF77, FANCA, C2orf92, FBH1, PHETA1, TEC, RPLP2,
CENPX, TBC1D8, CCNQ, SARAF, RING1, PRKRA, PPM1H, ARPC1B, KCNH1, BICRA, MPZL1, PDSS1, TAFAZZIN, PPP4C, RPP38, PWWP3A, HMOX2, CARS2, LAMB4, XYLB, AK3, CDHR2, PRPSAP1, WDR83, TNIP2,
RRBP1, RCN2, ANK1, PRIMPOL, NUP98, S1PR2, LIPT2, CNBP, SVIL, DEUP1, MYH14, ABHD5, NMRAL1, PDK3, MOB4, COX4I1, DRG1, RNF115, PRSS27, CEBPG, ZNF367, ZNF706, SPRED1, COX5A, TLCD4,
XTBD1, KLF10, EEFSEC, PANK4, DNM1, KCNH4, IL27RA, CYFIP1, ABHD11, SESN1, STK32C, AP3B2, STXBP1, RER1, SLC25A13, CHGB, TBXA2R, TECPR1, SMARCB1, FBXL2, SLC25A12, MRPS28, MKRN1, B3GALT6, MMP24OS,
ZNF276, AHDC1, NSMCE3, PIP5KL1, MCM9, FASTK, RAB2A, CPEB2, SLC35H1, ENO3, EXOSC4, AP1AR, PPP3CC, C19orf73, PHF3, NUDT4B, TTLL7, WDR37, RAB11FIP1, PDCD6, MIB2, ABCB10, TRAPPC2L, EDF1, BAHD1,
ZFTRAF1, POLR2B, TSPAN12, SETD5, MAK16, ARPC5L, TRIM28, EFL1, PHRF1, ELMO2, LRRC59, THAP8, NKIRAS2, GPAA1, SLC8A2, DPY19L4, TONSL, ZNF852, PIDD1, MTDH, STAT3, PLCG1, NLRX1, UBA2, ACTL6B,
NIBAN3, DHCR7, SEMA4F, KDM4B, SNAPC2, INKA2, MCM4, KIF1B, TCEA1, RPL35, EMP2, ANKRD11, MNMIP1, NECAB3, ABL2, YPEL1, RUBCN, POMGNT2, ALKBH4, NAA50, VPS9D1, GAK, PIGS, PHLDA1, NUB1,
HEATR5A, ITGAE, SYCP2, IKZF1, RASL11B, PIERCE1, CASTOR3P, PSMG2, HPS3, DNAJC5, HAUS3, RNPS1, TICAM2, FZD5, SLC7A4, SLC16A6, GALNS, SHFL, DPP9, BCKDK, DYRK3, YIPF2, PLIN2, SEPTIN5, FBXL16,
ARRDC2, SLC25A28, PHF8, USP33, FBXO21, RBM33, ZHX1, MEF2A, RAB22A, CARD19, MRPL20, ANGPTL6, USP20, RASSF5, MELTF, HEXB, PHAF1, AK6, ARVCF, LMNA, NDUFA5, SRSF6, WIZ, NIPSNAP2, HADH,
SBNO2, TP53TG5, ABHD14A-ACY1, MTHFS, BMP8B, ASIC1, RPUSD1, MOB3A, SF1, CLCN7, CPTP, SREBF1, VOPP1, NTNG2, MLXIPL, EPAS1, CDKN2D, TTLL1, NEURL2, CCSAP, DHX30, HMX3, LRRC27, BICD2, BRD7,
ASH1L, PPFIA3, CYBC1, APRT, PDLIM2, ZNF449, SRRM3, MINK1, CENATAC, IZUMO4, PROX1, DOCK2, FHL2, PLOD1, SUMO2, STARD4, LARP4B, RALGDS, LEPROTL1, COX17, GPR3, RNF103, MIEN1, TMEM259, SLC38A12,
NECTIN2, MAP3K10, TRAPPC9, BICDL1, NKAIN4, EHD2, CFAP184, C8orf88, ETFB, FOXK2, C11orf91, TRMU, MKNK2, CAPRIN1, MRPL40, IL10RB, PBX3, CYREN, RMND5B, BMAL1, PDIA4, USP30, MAD2L2, TESC, IMMT,
ZNF558, TMEM14B, SLX9, POLA1, ZSCAN32, TALDO1, UBE2G2, GORASP1, MON2, TSC22D2, INPP5F, PRMT3, ZNF181, PEDS1, DPP8, SPG7, FRMD8, MEF2B, UNKL, NBPF3, UNC93B1, TXNDC15, ZNF517, CD99L2, NFKBIE,
PDXDC1, KISS1R, TUBG1, KIF17, TUBB2A, EGFL7, FRG1, POLE4, ORAI1, SQSTM1, SPIRE2, PHYH, RIPK1, VSIG10L, PLEKHG4, SPHK2, FLYWCH2, SLC1A5, G6PD, NDUFAF6, CASP3, NFE2L2, LRRFIP2, NDUFV3, RCAN3,
GPR107, IP6K1, N4BP2, AMACR, NETO2, GPSM2, ADORA2A, MRPL34, MYO6, BTN2A2, CHCT1, E2F7, GMEB2, RPA1, TMEM175, SPECC1L, DBNDD2, ZNF774, DDX3X, CCNL2, MAN2C1, AFF4, PUF60, ERCC6, PTCH2,
CIZ1, EVL, ZSWIM6, SMS, EMC8, TTLL12, LMF1, CIB2, NUDT4, CEP55, MIOS, NAMPT, RUNDC1, PLLP, DBP, ACSS2, ZNF318, FOXJ2, BRI3, CCDC112, ZFP64, SLC35A3, MACF1, NDE1, EDC4,
REX1BD, ADAM15, PCNT, STXBP2, CBLN1, NAAA, PTPRA, LONP1, ACSL4, SENP5, FARP2, CTSA, C2CD2, CDC14A, UPF3A, ME2, ODAD1, POLR3C, SPPL2B, FHDC1, CCDC18, RFX2, AMZ2, SUN1, ZNF593,
CDH15, BTBD1, CCDC3, C21orf58, TAF9, FAM131A, TUBB4B, TBL2, GAA, SPPL2A, SLC25A10, DMXL1, KMT2B, PPP2R5A

Transcription factor: RBM34 (RNA binding motif protein 34)
